Gene list: pka
Species: Homo sapiens
Database: Harmonizome dataset GeneRIF Biological Term Annotations
Set type: biological term
Association: gene-biological term associations from literature-supported statements describing functions of genes
Measurement: association by literature curation

Genes (276):
DLG4, CXCL8, ARHGDIA, SRF, AKAP1, CAPN1, PRKACA, PKIG, TRPV4, ARFGEF2, FKBP1B, IGFBP7, ADRB2, CXCR4, GSTA1, BMP2, CTBP2, AKAP7, PSME3, AKAP10, ATP1A1, STAT3, DUSP22, EGLN1, MIR33A,
GRID2, COL1A1, IL12A, TNF, CFH, TLR2, KCNH2, AKAP13, RAPGEF4, PTGER4, PRKDC, NR5A1, CYP17A1, PTH1R, IL10, CAMKK2, TNFSF11, GRK7, IL6ST, ATP2B2, OPRM1, ANGPT2, ETS2, EZR, PLD1,
MAPT, PRKAR2B, SLC5A7, ADM, HIF1A, GNA13, EP300, PTGES, CLDN3, KCNIP4, PTEN, RAPGEF3, PRKACG, PAWR, GLI1, RPS6KA1, MMP7, POLD3, MCOLN1, ADCY2, RFC2, IER3, TPH2, LEP, FRAT1,
SHH, GFRA2, AQP3, ICAM1, TLR4, LASP1, NOS3, PIK3CG, TBXA2R, PREX1, TTN, DRD1, NF2, AKAP9, KCNMA1, MC2R, RASGRP2, NEWENTRY, PAK2, CNR1, NFKBIA, TRPV2, CFTR, SUFU, MYC,
GRIN1, CARM1, SLC22A2, RND3, IGF1, RAC2, SLC26A5, NOS2, AKT1, RAC1, PRKG1, ADRB1, PTGER2, ANXA1, CREB1, LIPE, AGXT, WASF2, BRSK2, PIEZO2, SNAI1, PPP1R2, NEDD4L, RORA, RMDN3,
FOS, CLCN2, APOA1, RPLP2, IL23A, GRK1, KCNJ3, MAPK1, GP9, PTHLH, SMOX, SYK, MAPK14, HDAC5, RETN, KCNN4, AURKA, CTNNB1, HSF1, CCNY, TRPA1, PTN, CSNK2A1, YWHAE, CDK16,
AR, NDUFS4, SLC4A7, FOXM1, MCL1, GIP, CKM, HSP90AA1, PLAU, GRIN2B, GRM1, TGFB1, PRKCB, FOXH1, CETP, GLI3, PRKACB, AGT, VIP, KCNQ1, DUSP9, AKIP1, PELP1, ESR1, ALB,
TNNI1, GFPT1, HSPB6, TNNT2, XIAP, CREBBP, RAP1A, CTBP1, PLA2G4A, KCNJ13, GRK2, HTR2A, MAP4, BRAF, IL1B, GLI2, ARPP19, RYR2, BMP6, CAMK4, MAPKAPK5, RAP1B, NFAT5, ADIPOQ, SLC22A1,
PPP1R16A, APOE, GRIK2, JUN, SLC26A4, DDT, AKAP8L, TNFSF9, RELA, ALOX5, P2RX4, AKAP6, VWF, RAB32, ABCA1, BLM, PADI2, KNG1, REL, TNNC1, PTBP1, PDE3B, ATP1A2, NRTN, MMP1,
ATP2A2, VDR, GCGR, CDKN2D, MAP3K1, CDC42, BRS3, MIF, PXN, GRID2IP, NCOR1, RDX, ARHGEF9, CA2, RCAN1, CISD1, AKAP5, GSK3B, PRKAR1A, PRKAR2A, PRKCA, PPP3CA, NOLC1, PTGIR, GP1BB,
KCNE1, NFKB1, IFNG, CHRNA4, TNNI3, IFNB1, FOXO1, ATP1B1, MAPK3, AKAP12, MYBPC3, PTAFR, PRKCE, SP1, KDR, HAL, PDE4D, VASP, SYT17, ARFGEF1, CIITA, CCN2, TRPV1, RGL2, KCNQ4,
ADCY9
